# Kmt2c (lysine (K)-specific methyltransferase 2C) (part 3 of 3)

Organism: Mus musculus
Source: TFLink, small- and large-scale evidence

Targets, continued:
Zfp472, Bbs10, Paxip1, Ahcyl1, Ssbp2, Nucb1, Pnpla7, Arhgap31, Rcan3, Msantd2, Gstt3, Ifitm1, Tex9, Shox2, Mrpl12, Yipf3, Mboat1, Gm9776, Rilpl1, Hnrnpdl, Usp2, Kctd1, Hnrnph1, Klk1b22, Gm11042,
Tmc5, Tmem248, Tox4, Phkg1, Ptrh2, Bok, Glt8d1, Ncbp3, Phospho1, Cdnf, Snhg16, Speg, Foxo3, Pop5, Mcu, Exog, Ranbp3l, Tgfa, Atg5, Ccdc25, Epn2, Nabp2, Hnrnpd, Tstd1, Tbc1d19,
Myo9b, Dusp6, Rpl27a, Pwwp3a, Ghr, Kxd1, Actr1b, Prmt7, Sh3rf1, Gm973, Ccng2, Tmem109, Armcx1, Cdc37l1, Zfp300, Rps24, Gcat, Ormdl3, Rpl13, Bcl9, Zswim7, Kcmf1, Slc25a45, Slc6a13, Dlgap3,
Ift80, Mterf4, Ezh2, Atp10d, Zc3h12a, Deaf1, Thra, Bard1, B4galt4, Lamc1, Arsk, Dhx38, Smad3, Raly, Mc5r, Dnaaf1, Ccz1, Gclm, Snrnp35, Upp2, Stimate, Dhodh, Ankzf1, Orc5, Mrpl42,
Clhc1, Pigl, Hectd2, Impa2, Atp6v1h, Ago1, Ddx52, Tbccd1, Rcn1, Emilin2, Rps23, Ypel5, Prex1, Nmnat3, Lix1l, Fdx2, Hint3, Sf3b1, Map9, Tnfrsf11b, Ccdc88a, Arhgap12, Rbak, Mrpl46, Xab2,
Ubald1, Scaf4, Taz, Ifnar1, Camta1, Hmox1, Ankrd55, Kdm2b, Atp6ap2, Dusp4, Tecta, Gatb, Ttf1, Gstm1, Dad1, Arfgef2, Rit1, Klf13, Ash1l, Sh3glb2, Ttc12, Liph, Plekhg3, Ints12, Nt5dc3,
Clk1, Kif3b, Mrpl38, Agpat4, Nadk, Slc20a2, Rps15, Crabp1, Slc5a3, Slc31a1, Slc25a44, Atpaf1, Rps17, Utp11, Polm, Hacd4, Them6, Lhx2, Polr3k, Chmp7, Gm20604, Zfp703, Zfyve16, Itgb1, Elmod2,
Cyp4f17, S100a4, Mettl23, Zmat5, Snx24, Polr1h, Hgsnat, Snd1, Ing5, Nr2c2, Map2k6, Mex3b, Mrps18a, Gzf1, Fasn, Bdh2, Comt, Zfand2a, Washc1, Slc6a12, Slc25a30, Adam9, Septin5, Traf2, Xpr1,
Nup43, Zdhhc24, Efhd2, Tango6, Banf1, Plaa, Actrt3, Ro60, Ggps1, Prkcz, Phb1, Heatr5b, Galr3, Golga7, Hspg2, Ell3, Prss8, Csnk2a1, Gabrb2, Nfia, Nfe2l1, Tsr1, Rsbn1, Mmp25, Gxylt2,
Ccdc163, Fndc3a, Taok2, Pon2, Setd7, Sbf2, Fgfrl1, Rab7, Hipk1, Hspbp1, Ube4b, Nat8f1, Mtf2, Ccdc127, Uhmk1, Nt5dc1, Naa30, Enox1, Fam222b, Bub1b, Lamtor3, Mn1, Rxylt1, Trim43b, Tmsb4x,
Dnajc19, Ccdc171, Lztr1, Psmd8, Hmgxb3, Cyb5d1, Rif1, Kdg4, Frzb, Eif1a, Dennd2b, Fxr2, Ezr, Rpp21, Kcnh7, Lgals9, Dync1i2, Rps27l, Drg2, Tmem259, Fzd5, Apmap, Arhgef12, Sema4b, Commd1b,
Mcmbp, Mrps34, Dennd4c, Gm28557, Pipox, Selenoo, Herc1, Gm10941, Specc1, Usp27x, Dnajc5, Ptgr3, Necab1, Cnot8, Mmadhc, Gng7, Fbn1, Phactr2, Esf1, Zfp37, Mfsd2b, Med7, St6galnac2, Urb2, Cfap20,
Tomm20, Rhoj, Nqo1, Msn, Tmem38b, Chac2, Slc25a16, Ufl1, Pdss1, Tvp23a, Trmt5, Tada3, Gm42878, Pitpnm1, Stip1, Wbp1, Nat9, Trim17, Rab18, Dpy19l4, Klc3, Lpcat4, Eif2d, Pradc1, Lrrc17,
Tbc1d9, Ap2m1, Poglut1, Lrrc46, Rhog, Eif2s1, Mtnd1, Slc66a3, Cntd1, Nsd3, Bms1, Cimip3, Pfas, Afg3l2, Cyb5r3, Mpi, Vrtn, Maf, Rnf214, Slc25a35, Gm10762, Fbxo21, Ralgapa2, Mis12, C1galt1c1,
Zfp707, Ccdc92, Vapb, Ifrd1, St3gal2, Entpd5, Agbl3, Fbxl18, Creld2, Atp6v0d1, Phf14, Cbfb, Bacc1, Odad1, Zfp579, Kiss1r, Wdr27, Bmper, Zfp706, Rfx3, Zfp28, Manba, Fam149b, Trav13-1, Fbxo40,
Lst1, Prkar1a, Mea1, Patl1, Ulk2, Sec23a, Pin4, Vcpkmt, Lrpprc, Mib1, Bud31, Esrp2, F2r, Fancg, Oxld1, Irf3, S1pr1, Man2a1, Borcs7, Zfp467, Prkg2, Mast2, Cul3, Pigc, Usp11,
Atxn3, Zbtb14, Snrpd2, Plaur, Cptp, Phc3, Zfp395, Rab26, Col5a3, Rack1, Ramacl, Aldh18a1, Fam227a, Fan1, Arfgap1, Kifc5b, Csad, Fiz1, Mtmr9, Efhc1, Dlg5, Smtn, Cs, Pcyt2, Osbpl8,
Fbln1, Myrf, Desi1, Prag1, Map3k2, Kcnd1, Haus3, Cope, Rpp30, Tmx2, Ppp5c, Scoc, Tmem217, Nsd1, Safb, Ccdc51, H2ac13, Ifi30, Bace1, Zcchc14, Itga1, Kansl2, Ift81, 2010109A12Rik, Rcn2,
Glce, Ly6e, Nek4, Ndufs3, Copz2, Ppp1r3f, Haspin, Fam120a, Commd3, Oas1g, Abracl, Setd5, Mid1ip1, Qsox1, Snrnp40, Rtcb, Arhgef4, Puf60, Thada, Ewsr1, Glipr2, Nol4l, Satb1, Taf9, Slc6a17,
Lpin2, Gm9903, Champ1, Mlycd, Tlr4, Top3a, Cav2, Nup153, Anks1, Ppp1r12b, Amn1, Dis3l, Alkbh2, Slc5a4a, Lrr1, Hrh3, Cfap300, Gm5468, Crot, Atosa, Pou4f2, St6galnac6, Azin1, Ndufb4, Prss48,
Spg7, Prpf6, Sh3bgrl2, Insr, Tpmt, Twnk, Sdr9c7, Mrpl47, Pex5, Rock1, Nr4a1, Slx1b, Fabp12, Cfap77, Kcnb1, Stat3, Izumo1r, Zdhhc17, Dennd5a, Gm867, Caskin2, Itga11, Pdgfra, Snf8, Nup107,
Hpcal1, Ppip5k2, Bltp3b, Leprot, Fkbp1a, Creb3, Imp3, Zfp882, Tspyl4, Rpl35a, Mef2d, Rmnd5b, H2bc14, Klhl12, Parp4, Pcnx4, Rtp4, Eipr1, Ip6k2, Akr1b8, Met, Dot1l, Uqcc4, Gstm7, 5730596B20Rik,
Tex264, Polr2i, Ppp2r2c, Grm8, Snn, Chd2, Ccdc138, Fam120b, Ndufs5, Nphp3, Ostm1, Serp1, Rnf126, Pard3, Carhsp1, Zfp800, Mgst3, Zfp273, Ino80, Mdp1, Unc5cl, Slit3, Tnfaip8l1, Boc, Fkbp1b,
Cdc50a, Ldhb, Ric8b, Med19, Tm4sf1, Rasgrp4, Cdc34, Trim2, Dnaaf11, Evc2, Lysmd2, Zfp286, Babam1, Polr2k, Rasa4, Mtco1, Mllt11, Morc3, Bola3, Ddx19b, Slc2a1, Gm20696, Steap2, Chd8, Lrrc18,
Glcci1, Limd2, Serpinb9b, Lrrc75a, Map4k2, Hspa1b, G6pdx, Fam53b, Npc2, Sergef, Trav13-5, Wdfy1, Jtb, Ddost, Slc26a5, Aplp2, Abcf2, Nipa2, Gid4, Lxn, Rest, Tpp1, Hnrnpl, Arel1, Rcl1,
Mmp16, Cpsf7, Stradb, Mymx, Spag7, Ttc9c, Gab2, Zfp597, Cttnbp2nl, Slc34a3, Ccdc93, Fbxo11, Plagl1, Glis2, Rnf157, Zfp708, Crebzf, Tpt1, Fgf7, Zfp236, Clpp, Urm1, Hexim2, Retreg1, Pcdh18,
Lrrfip1, Hikeshi, Cndp2, Wdr43, Gtf3c6, Tia1, Prdx5, Padi2, Nelfb, Ets2, Timm44, Vill, Nrm, Apip, Hoxa4, Rtn4ip1, Tinagl1, Fam43a, Acox3, Spata17, Arf4, Alox12, Spag5, Ttc39b, Hepacam2,
Napg, Als2, Anp32e, Mmp28, Slc16a4, Mtcp1, Zfp40, Pjvk, Cd164, Bmp1, Usp19, Cited2, Rtf1, Mlec, Zfp974, Jazf1, Pdlim5, Atic, Tspyl2, Gtf3c4, B430218F22Rik, F930017D23Rik, Uros, Eif1ad, Ppt2,
Ctu2, Rpl28, Chaf1b, Gfod1, Bmal2, Nrdc, Dars1, Shcbp1l, Fam217b, Fam3a, Zswim3, Pomgnt1, Sms, Mcub, Zfp866, Smc6, Pmpca, Fam81a, Hsd17b10, Grsf1, Flii, Ppp2r5b, Sh3pxd2b, Brf1, Fmnl3,
1810062G17Rik, Lpar6, Ddx39b, Ascc1, Prr13, Rnf138, Jagn1, Rab22a, Entpd1, Pidd1, Nmbr, E2f6, Ikbip, Arhgap29, Sh3bp4, Camk2b, Poc1a, Mastl, Xpa, Lclat1, Mcoln1, Hspa4, Rbks, Tbc1d9b, Icam1,
Coasy, Thap12, Eefsec, Trim28, Ptpn21, Gpr35, Crbn, Lrig1, Nfix, Akna, Foxc1, Cyp4f16, Dlg3, Dtl, Tgfb1, Pgghg, Pmm1, Tmem101, Pip4p1, Txnip, Dpp6, Lhx1, Eif4b, Stt3b, Spag9,
Calm3, Dtx3l, Dusp7, Gcc2, Zcchc24, Tyms, Steap3, Amigo2, Rhob, Ost4, Bet1l, Smo, Il15ra, Tspo, Zfp629, Ep400, Pik3cb, Ppp2r5d, Dnajb2, Clip3, Zfand1, Sppl3, Psmd9, Cep70, Dhrs7,
Spata13, Lrrtm3, Rps13, Zrsr2, Gtf2ird2, Il34, Wipi1, Hivep2, Slc40a1, Atp5pb, Ube2s, Sec63, Pola1, Ythdf1, Aqp11, Sdha, Zfp407, Vim, Uimc1, Mrps2, 2810408A11Rik, Ccdc117, Marchf6, Lmod1, Pnisr,
Rheb, Nsf, 2310003L06Rik, Spryd4, Cox17, Plek, Susd6, Kmt5c, Jdp2, Gtse1, Mettl27, Rnf139, Eva1c, Rnps1, Inava, Zbtb18, Pik3r2, Myo1e, Cibar1, Klhl32, App, Dlst, Zfp607b, Stxbp4, Pigm,
Exoc6b, Slc9a6, Dlx1, Mlxip, Smndc1, Mrps17, Cmtr2, Ptprm, Aamp, Ttc14, Cdkn2c, Slc7a5, Fdx1, Cerkl, Endod1, Cenpn, Adgra2, Ccdc180, Hyou1, Lmbr1l, Lsm3, Arhgap4, Cop1, Chmp6, Mcl1,
Steap1, Tpp2, Ssc4d, Slc35f6, Hdac9, Zfp462, Nudt19, Nsg2, Kctd4, Gtf2e2, Saxo6, S100pbp, Sertad4, Ptpn1, Prr3, Skp1, Atp5if1, Nuf2, Ifitm3, Adam10, Slc35h1, Usp53, Eeig2, Camta2, Tab3,
Zfp938, Etfdh, Lrrc1, Man1b1, Cmpk1, Ctdsp1, Edrf1, Wdr89, Eif5a, Ostc, Nsd2, Ano4, Kdsr, Gm20695, Hnrnpa0, Snapc1, Atl2, Mmachc, B230307C23Rik, Tecr, Hddc3, Fhad1, Atp9b, Pou5f1, Mgat2,
Vegfc, Caprin2, Med24, Rgs3, Rsrp1, Tmem86a, Diablo, Cstf2, Rara, Ikzf2, Cilp, Elovl6, Lpp, Unc13d, Zc3h3, Slc1a3, Olig3, Miga2, Mki67, Gnpat, Sec16a, Hnrnpr, Galk1, Peli1, Nudt4,
Rttn, Abt1, Cinp, Clk4, Acsl1, Entpd6, Cplane2, Zbtb7c, Exph5, Slc27a3, Mcm4, Ddx24, Irak1, Rab5b, Klhdc10, Nhs, Dipk2a, Atrx, Pign, Alg10, Trpc1, Dcbld1, Vps9d1, Tomt, Elf3,
Naa38, Dera, Klhl21, Fam114a1, Ndufa2, Sirt4, Glud1, Slc35b4, Zfp1003, Uso1, Zfp420, Atg2b, Ndufv3, Zbtb26, Hvcn1, 4931422A03Rik, Asf1a, Izumo4, Sdf2, Rsrc1, Clec4a4, Hivep1, Gbe1, Cyb561d2, Prr14l,
Dennd3, Ccnq, Gls, Lrch1, Upf3a, Stxbp2, Psmd14, Ift52, Gpd1l, Gyg1, Fbxl2, Ccdc126, Dync2h1, Ptgr1, Ptprs, Fbxo33, Smim29, Dclk2, Vezt, Ptp4a2, Nadk2, Ntn1, Arhgef40, Col6a2, Mrpl34,
Rrp15, Rnpc3, Stk40, Gm7008, Igbp1, Pabpc4, Sack1h, Sh3bp2, Rgcc, Arl4d, Emc6, Epb41l4a, Dll3, Jam2, Gm10306, Cln8, Psme4, Znrf1, Alg8, Pdlim7, Arhgef15, Mrps18c, Anapc2, Taf6l, Hinfp,
Rbmxl1, Ogg1, Rad17, Maco1, Thap3, Terf2ip, Ccnt1, Cdk7, Nos1ap, Ubxn2a, Ctnna3, Srprb, Anxa3, Rilpl2, Mnd1, Slc46a3, Lipa, Zfp593, Gdi1, Pfkfb2, Brd3, Ncbp2as2, Tmem54, Sod1, Med13,
E2f2, Pigs, Ciao1, Arl2bp, Rpl3l, Snx9, Pnpla2, Irak4, Zcchc2, Zfp354a, Lancl1, Fhod1, Snx7, Idi1, Tmeff1, Ppard, Mpp1, Stard7, Zfp455, Uqcc3, Pinx1, Tfcp2, Larp4b, Smad2, Dmac2,
Cldn34c1, Rbm33, Rad52, Reck, Ly6g6e, Trmt61a, Mkrn1, Armh1, Ppcs, Tmed7, Cxxc1, Mtcl1, Ppara, Lyn, Ddx46, Lancl2, Rpgrip1, Cdc42ep5, Amacr, Vwa1, Dennd4a, Pcmtd1, Abca5, Mtbp, Sat1,
Prdm2, Rsad1, Wnt9a, Add1, Lyrm7, Znrf3, L2hgdh, Sbno1, Mogs, Knl1, Rab5a, Mgat4f, Fkbpl, Frmd4a, Rnf20, Rce1, Thumpd1, Cd274, Vma22, Supt6, Cops4, Commd9, Tdh, Klhl4, Map3k12,
Elp4, Yif1b, Itpkb, H2ac23, Ppm1b, 1700001O22Rik, Atrip, Rhou, Nkapd1, Septin7, Trim43c, Rgs6, Cpsf1, Tigar, Kat5, Zfp563, Fancf, Klf2, Tradd, Txndc16, Pabir2, Fbxl19, Inpp5e, Sdc4, Fzd7,
Lnpep, Rhpn2, Supt4a, Zfyve21, Spg21, Hibadh, Mtx1, Hmga1, Eda2r, Rps6kc1, Cmtm3, Ipo5, Gadd45a, Cenpk, Rtel1, Donson, Wtap, Kiaa1522, Pex26, Atxn7, Inpp5a, Pknox1, Slc4a7, Ostf1, Mettl13,
Oat, Lrp2bp, Irf5, Pced1a, Foxc2, Pcdhga1, Rer1, Kdelr3, Med14, Zfp119b, Dnmt3l, Syvn1, Dzip1, Dnajc24, Enc1, Lzts1, Stom, Aptx, Camk2n1, Mars2, Umps, Ttll1, Txlna, Nvl, Prorsd1,
Mlf2, Ecd, Rhoq, Arnt, Ndrg1, Shisa4, Mapk6, Ak4, Trim16, Ier2, Wdr77, Lmtk3, Aspscr1, Cdk17, Tubgcp5, Gpr137c, Vegfa, Kirrel1, Lurap1l, Trmt2b, Ripply1, Fam13b, Tgfbr2, Tnfaip8, Rps4x,
Lyrm1, Zzef1, Rpl37a, Srsf2, Cycs, Ergic3, Cnot7, Fkbp14, Sf3b4, G3bp1, Acp5, Gstp2, Hmgb3, Smim26, Arid3a, Dus3l, Asb15, Gm28043, Gnpnat1, Cfap57, Lmo7, Gm8113, BC049762, Igsf3, Cfap36,
Rpap1, Mark2, Secisbp2, Igsf9, Fam174a, Ddrgk1, Emp1, Elob, Zfp790, Psd4, Abcd2, Rapgef1, Tes, Dtwd2, Ppic, Fam110b, Ssh3, Igfbp2, Copb2, Ccn1, Rexo2, Letm1, Sord, Atp5f1b, Zcchc7,
Usp45, Utp25, Ncs1, Coa7, Myc, Camsap1, 3110082J24Rik, Ints2, Plcxd2, Sema4c, Arhgap44, Smad6, Cd63, Mtnd3, Mrps18b, Stim2, Npc1, Usp36, Unkl, Rtf2, Smg1, Megf11, Senp1, Fbxl14, Crtap,
Pck2, Tcp1, Rnf151, Slc44a1, Tex30, Arhgap9, Mrpl40, Surf4, Cux1, Ghsr, Msmo1, Psrc1, Rabgef1, Timm23, Zfp322a, Sgms1, Tomm5, Tax1bp1, Trp53inp1, Tle3, Abca3, Ptpa, Zfand2b, Abcb1b, Nt5e,
Med8, Rchy1, Hcfc2, Syne3, Hexb, Cfl2, Fbxo24, Rbm14, Plscr4, Pgap3, Ghitm, 4921504E06Rik, Coxfa4, Nrp2, Cep57, Lyrm9, Zranb3, Trim41, Ptpn3, Poglut2, Cdh18, Sertad3, Zfp981, Pdik1l, Mrps9,
Nkx1-2, Fem1a, Samhd1, Ptpn9, Zfp516, Zdhhc3, Bst1, Gm9955, Tead3, Zfp267, Fem1c, Atp7a, Rps14, 2310022A10Rik, Pttg1ip, Riok2, Gadd45g, Csnk1e, Wsb1, Dusp23, Oxsm, Tmub1, Rab28, Morc1, Med13l,
Ttc21a, Get4, Tpk1, Rec8, Afg1l, Zfp91, Socs2, Gpr161, Adamts6, Rab19, Bbs12, Myo1g, Kif5b, Ogdhl, Rab43, Upf3b, Bnip3l, Nudt3, Bcat1, Trp53inp2, Skap2, Rbpms, Rad18, Rps21, Slc25a34,
Pak1ip1, Stat5a, Rgs2, Nfe2l2, Ppan, Fkbp9, Slc16a3, Fam107b, Brms1, Uqcc6, Smarcd3, Aanat, Ube2w, Htatsf1, Angptl4, Psmb8, Rmp64, Nuak2, Ralbp1, Mlh1, Trim26, Gstz1, Nod1, Iqank1, Mettl14,
Lars1, Znhit2, Decr2, Mmgt2, Ap2b1, Socs3, Btbd10, Phpt1, Exoc4, Pabpc1, 4933406P04Rik, Gm5475, Slc35e3, Phldb2, Ap5m1, Tex10, Nap1l4, Cdh11, Luc7l3, Ccdc43, Rad23b, Arf1, Evl, Bclaf3, Pea15a,
Gm10718, Nprl3, Trim44, Rwdd1, Vav2, Mctp2, Pus1, Rock2, Fgd3, B3galnt2, Iqcg, Rslcan18, Dtx2, Zscan20, Lzts3, Nr2c2ap, Ripk2, Tor1a, Pdxk, Nup205, Spred1, Slc10a3, Mfap3, Nxf1, Aip,
Ube2t, Cep19, B630019K06Rik, Pld4, Cmc1, Jade2, Bckdha, Tmem37, Slc52a2, Tbk1, Swap70, Mri1, Spns1, Cisd2, Sf3a2, Pms1, Samd4, Tstd3, Tbx15, Triobp, Ap1g2, Camk2d, Nsun4, Naglu, Mus81,
Fkbp8, Rangrf, Elmo2, Zscan10, Mob3a, Zdhhc21, Sra1, Prrc1, Ank2, Nol10, Dok4, Gdpd5, Pptc7, Cenpv, Fgf23, Ankrd52, Skic2, Mlx, Ccdc50, Nos2, P2rx2, Rassf1, Rragc, Tex261, Apex2,
Adck5, 2010315B03Rik, Ep300, Klf3, Mov10, Ppfia1, Fyttd1, Slf2, Zkscan5, Rsf1, Ilrun, Stag1, Arhgap8, Il6, Tmem258, Nol9, Set, Aar2, Zscan25, Arhgap42, Nmd3, Lyplal1, Herc6, Huwe1, Cnbd2,
Tek, Wwtr1, Cad, Mms19, Syngr2, Gm6658, Esco1, Rmc1, Scmh1, Pcgf5, Nxt1, Csnk1g3, Zfyve27, Xpo1, Fam169a, Chek2, Gna15, Cnot10, Gsta4, Ppp2r5c, Celf1, Cyp2s1, Alg3, Itm2b, Stx1a,
Sptlc2, Bcap31, Nol4, Ssmem1, Wdr59, Zhx1, Cblb, Ammecr1l, Zfand5, Zfp511, Gm20390, Rarg, Dipk1b, Mab21l1, Cdc20, Bccip, Rhno1, Dhrs2, Nsun7, Plpp3, Anapc11, Pgd, Abhd17b, Capn3, Plec,
G0s2, Olfml2b, Vdr, Fam8a1, Mobp, Snrnp27, Rab11a, Entrep2, Srebf2, Serpinb6c, Plcxd1, Rfxank, Slc39a3, Hsdl2, Heatr6, Rpain, Emc7, Lipt1, Ppat, Fsbp, Hid1, Polr1e, Cd109, Ids, Bbx,
Tceanc2, Aimp2, Borcs6, Bod1, Aire, Gpr157, Adamtsl3, Mt1, Utp20, Samd15, Slc16a1, Tmem167b, Ankrd13d, Sorcs2, Krabd3, Gmpr, Folr1, Fbxl8, Sar1a, Gapdh, Ggct, Umad1, Plgrkt, Hnrnpll, Plekha8,
Mtnap1, Kank2, Rabggta, Hscb, Vmn1r86, Fah, Anapc15, Cd2ap, Relch, Hoxa7, Ppa1, Zmat1, Tab1, Gja1, Pgm3, Sgpp1, Kctd7, Rtl8b, Hmgn2, Spc25, Sec13, Selenok, Alkbh7, Cdk20, Sfxn4,
Tfe3, Ints10, Rnf207, Hat1, Zbed4, Lats2, Notch1, C8g, Lrp1, Ccdc184, Ctns, Apol6, Eif2s2, Noxo1, Necap2, Trip6, Strn3, Igf2bp3, Atad2, Dock7, Zfpl1, Dars2, Fzd8, Baiap2, Mras,
Hrob, Etfa, Bhlhe40, Hist1h2ap, Coq6, Taf13, Atp5f1a, Ago2, Slc18a1, Aggf1, Ppp6c, Ptprg, Fos, Gm20521, Mafk, Zfp827, Tacc3, Gle1, Rcc1, Exosc3, Aspa, Mtm1, Cops5, Zbtb10, Gnaq,
Zfp111, Cnot6l, Zfp784, Inca1, Kif21a, Ptger4, Ca3, Ctif, Rps9, Pald1, Slc22a17, Uxt, Rnf168, Mcrip2, Slc35b2, Plekha7, Samd1, Tprn, Eapp, Dppa5a, Anxa6, Prcc, Nrip1, Camkv, Ears2,
Cyth3, Gosr1, Ftsj1, Aifm1, Ppm1a, Tepsin, Irak2, Fig4, Nusap1, Etnk2, Psmd5, Szrd1, Rbbp4, Ywhah, Gstm5, Polg2, Xaf1, Ubr1, Ebi3, Kank3, Rbm26, Gga2, Efcab12, Asah1, Kif13a,
Slc66a1, Lrrc31, Ighmbp2, Mtnd2, Cish, Ankrd24, Hdac7, Erp29, Rad51c, Cox8a, Armh3, Xpo6, B930094E09Rik, Zfp65, Pitpna, Phactr1, Them4, Mkrn2, Wdr45, Card10, Lag3, Kat6a, Osbpl6, Tm4sf5, Kitl,
Ska2, Fam219a, Dnajc25, Cnpy3, Insig2, Srpk1, Tor1aip2, Gmfb, Rc3h1, Nox4, Hmox2, Abhd4, Rpp40, Ctdspl, Klf7, Trap1, Spin1, Mical1, Ca7, Slc25a32, Usp9x, Cecr2, H2az1, Tmed9, Spc24,
Stk11, Chd4, Btg2, Alg14, Snrpe, Stard5, Cntln, Immt, Ppp1r35, Hsf2, Hps6, Pgp, Xntrpc, Zfp275, Eif4ebp2, Arl14ep, Cox6b1, Rnf167, Babam2, Dgkh, Sned1, Gins2, Pdia4, Prkar2b, Tmt1a,
Pex3, Eif3e, Clgn, Phka1, Prdm14, Gigyf2, Pdia5, Clcn3, Igfbp4, Bloc1s6, Zbtb1, Mkln1, Arl3, Kifc1, Rps23rg1, Mroh8, Cfap53, Fam53a, Dmac1, Fstl3, Dgcr6, Azi2, Tns1, Trf, Eif2s3y,
Armcx2, Ccdc77, Zmat3, Mark3, Klhl28, Phf8, Pcdhgc3, Scn8a, Smg6, Psip1, Acaca, Mto1, 2210016L21Rik, Gstp1, Smim43, Mdc1, Tfpt, Maip1, Ift140, Acad10, Spryd7, Ppm1g, Xrcc2, Plekho1, Plp2,
Rin1, Brwd3, Cox10, Tcaim, Bop1, Cgrrf1, Pfn1, Afg2a, 9430015G10Rik, Arrdc1, Pofut1, Unc13a, Eef2k, Polr2d, Notch4, Slc51a, B4galt7, Asgr2, Pnrc1, Entpd7, Raet1e, Gtf2h3, Ubqln4, Kbtbd4, Exoc2,
Flad1, Cdca8, Tspan9, 2700049A03Rik, Scyl2, Nucleolin, Zbtb43, Gns, Yars2, Arhgap28, Rflnb, Lyrm4, Dock4, Sdhc, Stx4a, Lamtor2, Btbd3, Ak3, Rab11b, Klf9, Zfp1007, Ggcx, Znrd2, Vcpip1, Slc50a1,
Ldaf1, Slc35d1, Fscn3, Fam168b, Xpo7, Elac2, Rogdi, Spef1, Calcoco1, Syngap1, Washc4, Zfp213, Ino80e, Klc1, Commd10, Pcbp2, Slx9, Dhrs11, Fbxl9, Ndufc1, Heatr5a, Atg4c, Wdr75, Rnd1, Rnf224,
Ppm1l, Tmem185a, Dnaja1, St3gal4, Ift22, Micu1, Raver1, Mgat4b, Slc38a12, Mrpl17, Kdm4a, D2hgdh, Tmem82, Lap3, Egln3, Arfrp1, Lysmd4, Hmgcs1, Mboat7, Pfkl, Akr1b1, Rabep2, Ch25h, Lmcd1, Tex2,
L3mbtl2, Plpp5, Nfya, Acadvl, Aldh6a1, Trim34a, Ptpn12, Rfc4, Actr6, Mocs1, Gpc1, Tspan11, Ric8a, Man2c1, Rap1a, Kynu, Sertad1, Itgav, Gm10382, Zfp30, Ppp1r14b, Gstcd, Psmd1, Ddb2, Zfp523,
Rasl11b, Knop1, Capzb, Actl6a, Rspry1, Wdr26, Spata31d1a, Evi5, Paqr3, Rab8a, Tmem161a, Armc8, Sgsm3, Hps5, Clpb, Adrm1, Nr2f6, Kcnh8, Sipa1, Syt1, Ang, Cuedc2, Ercc6l2, Eid1, Tuba4a,
Dstyk, Slc41a1, Kpna6, Rasl11a, Zfp937, Cdkl3, Gm10295, Hoxb6, Kmt2a, Zfp763, Slc39a13, Krit1, Mdh1b, Zfp946, Fkbp3, Lgalsl, Pik3r5, Frg1, Pam, Usp20, Gm20517, Sec16b, Fuz, Cript, Rdx,
Nudt2, Pkn2, Epha7, Tbc1d22b, Mybbp1a, Pafah2, 4933430I17Rik, Rngtt, Otud7b, Zfr, Lrrc24, Myzap, Map2k4, Arid1a, Supt5, Grb14, Eif2ak2, Rplp2, Gabarap, Ppdpf, Srd5a1, Actr1a, Tmem151a, Cdc40, Gpsm1,
Slc12a8, Zfp668, Bhlhe41, Nudt9, Pet117, Cdc42ep3, Psmf1, Rigi, Ldb1, Akirin2, Pccb, Adamts12, Gm5141, Otop1, Taf12, Zfp868, Xrn2, Ssbp4, Cdk5rap2, Gm3625, Cox6a1, Slc67a1, Cebpzos, Pum1, Ap3s2,
Saxo1, Ypel4, Rbm8a, Atpsckmt, Cdc16, Tsen2, Plppr3, Eme2, Crygn, Arhgap39, Zdhhc11, Sik1, Aasdhppt, Zkscan17, Socs4, Cped1, Gm43191, Pop4, Pgap4, Bcl7b, Mmd, Isoc1, Aldoa, Cdca3, Snx1,
Sac3d1, Chmp3, Dync1li1, Ctdspl2, Lrriq3, Vps13a, Pex7, Anapc13, Zfp777, Nkiras1, Dhrs9, Polr1a, Dusp3, Gna11, Wrn, Abhd5, Tor4a, Vopp1, Rhbdf2, Fbxl3, Neurl2, Crocc, Cox5b-ps, Fubp3, Gm21981,
Rnf38, Zbtb24, Mrpl51, Cpm, Ttll4, Unc45a, Cox7b, Fbxo44, Riox1, Ndufa10, Fnbp4, Zfand4, Sem1, Stkld1, Slc35e1, Arid1b, Actr3, Hspb1, Vasn, Ak5, Copa, Wnt8a, Zfp943, Srsf4, Pole4,
Msln, Rfc1, Map1b, Dctpp1, Pnpo, Paip2, Jmjd4, Cwc25, Eif3d, Prpf4b, Slc66a2, Gtf3c3, Map3k5, Ap1ar, Ttc23l, Klhl22, Noct, Bad, Wdr1, Tmem143, Tnfrsf22, Smpd2, Edem3, Vps36, Meis3,
Drc10, Pigx, Xpnpep2, Parp3, Dpf3, Cdh5, 2310057M21Rik, Gpat4, Mblac1, Lrrc8a, Mkrn3, Mtf1, Hnrnph3, Eef1e1, Mnt, Wdr74, Serf2, Ecm1, Atp5pd, Crxos, Shoc2, Hdac4, Zmiz2, Ndufb9, Ttf2,
Iglj3, Slc2a8, Hjurp, Zup1, Dock6, Nans, Otud6b, Ppp2r1a, Zfp248, Cd2, Recql4, Farsa, Ubn1, Tmtc3, Spats2, Pik3c3, Pja2, Rpap2, Vps13c, Comtd1, Tob1, Pxmp4, Wnt5a, Nub1, Cdk12,
Supt7l, Slc33a2, C1s1, Abca17, Thop1, Smyd2, Rpp14, Cep85, Cog8, Aebp1, Mrps35, Rnf19a, Mycbp2, Lynx1, Glb1, Ubb, Smyd4, Eml4, Pex1, U2surp, Rad54b, Ubap1, Rala, Dazap2, Ube2g2,
Atn1, Cbll1, Coq9, 4930503L19Rik, Fbxo42, Thoc3, Spdl1, E130208F15Rik, Rbm43, Atm, Thoc1, Trpm4, Fhod3, Wasl, Qser1, Atp6v0c, Mettl5, Foxp1, Msc, Glrx, Ywhae, Gm14393, Snapin, Sbf1, Sec24a,
Gm20715, Basp1, Asnsd1, Fzd2, Dctn3, Hnrnph2, Arfip1, Tubgcp6, Cdh10, Rccd1, Sat2, Ncoa6, S1pr3, Pwwp2a, Derpc, Slco4a1, Syncrip, Iars2, Mtrf1l, Rora, Itga6, Rhoa, Casp12, Med16, Acot9,
Pde6a, Ppig, Gemin7, Aox1, Tmem63c, Uchl3, Ankib1, Nfkbiz, Adam17, Pias2, Zfp280d, Zmynd11, Acly, Rdh13, Dhx57, Tdg, Nasp, Sec11c, Gmpr2, Pkig, Porcn, Gsk3b, Vav3, Dpm1, Gab3,
Flvcr1, Natd1, Skic3, Sall4, Acot8, Gulp1, Pja1, Cr1l, Ino80b, Rabgap1, Cgas, Ppargc1b, Top1, Axin1, 4930518I15Rik, Psors1c2, Gadd45b, Pla2g5, Gpha2, Itgb7, Lrrc41, Grhl2, Limch1, Tpr, Zfp426,
Galnt10, Bdnf, Ubqln2, Ackr4, Tram2, Orc3, Swt1, Slc16a5, Tjp2, Lhb, Tmem268, Rgs19, Tmem158, Sav1, Cluh, Cramp1, Stim1, Gmeb2, Tulp2, Golgb1, Calm2, Calca, Surf6, Rad23a, Ncoa7,
Ptk2b, Fabp5, Ythdf2, Hmgn3, Zfp68, Il6ra, B230217C12Rik, Eif1ad7, Pigb, Tex14, Gls2, Utp14a, Alkbh5, Lsm8, Ccdc59, Gm10782, Dnajc6, Casp6, Arrb1, Dnaaf10, Ap3d1, Osbpl5, Dna2, Bicd2, Cops6,
Pde9a, Gng8, Zfp605, Mas1, Mpc2, Cnksr3, Ampd3, Rassf2, 1810049J17Rik, Cntnap2, Angpt1, Phf13, Siah1b, Josd1, Mia2, Ndufb2, Sowahc, Nlgn2, Pdcd2, Pafah1b3, Pigw, Nfkb2, Acsl3, Erbb2, Snx6,
Rimbp2, Prkcg, Cbx4, Fgf1, Ube2q1, Wdr12, 4833439L19Rik, Sumo2, Zdhhc12, Mrpl49, Elovl1, Serpinb9, Lcorl, Zfp513, Tsc22d3, Ctbs, Shroom1, Slc2a13, Abhd6, Fdps, Eef1a1, Gatd3a, Pacc1, Txnl4b, Fbxo4,
H3c1, Adam15, Hmgcr, Ilk, Ctdnep1, Chrac1, Ogfod3, Lysmd1, Txnl1, 4930519P11Rik, Nanp, Abhd3, Arl6ip5, Lmbrd2, Mtmr12, Sgo2, Cstf3, Efna1, Tinf2, Map4k5, Ehbp1, Mx2, Aldh16a1, Pcsk4, Dlg4,
Tdrp, Glis3, Rela, 1810024B03Rik, Nufip1, Slc16a9, Rpl12, Kptn, Bud23, Homer3, Fam220a, Limk2, Cct8, Pkn3, Mdh2, Trim46, Eral1, Stx17, Rad51ap1, Zscan21, Rpl14, Cdh23, Zdhhc7, Rabepk, Mettl16,
Ankrd50, Daam1, Arl8a, Acyp1, Gas2l1, Prrg2, Prorp, Stard3, Naa60, Nyap1, Prkcd, Tmub2, Kpna4, Pcsk7, Tubb2b, Mxi1, Syt13, Zfp771, Mical2, Lpar4, Clp1, Ywhab, Il1r1, Tgif2, Hspb8,
Rbm22, Nek8, Sec61a1, Poldip3, Pheta2, Dll1, Pan3, Lrfn3, Kctd20, Snu13, Stub1, Yaf2, Zfp74, Nop14, Marchf8, Zfp808, Gata1, Atp2a2, Tdp2, Tnpo1, Nisch, Atg10, Gxylt1, Ccl7, Efnb1,
Sh2d3c, Bptf, Gm10699, Fam120c, Tnfrsf12a, Ptprz1, Limk1, Ednrb, Cic, Slc22a5, Tmem208, Tm2d3, Zfp566, Taf5, Golph3l, Dnajc18, Ppp6r1, Rgs4, Prmt2, Eprs1, Srgap3, Fbxo36, Glb1l, Rpl18, Eif4a2,
Gatd1, Epg5, Hcfc1r1, Ift20, Mzt1, Cep95, Arl5b, Igf2bp1, Rbm47, Rnf130, Cox7a2, Ctsl, Pom121, Alg9, Furin, Hectd4, Gpt2, Mpg, Nfkbib, Ndufb11, Abcg1, Thoc6, Homer1, Dnali1, Vezf1,
Pygo2, Snx10, Rabl6, Rps19, Lzic, AI854703, Slc12a7, Atp11c, Gtpbp8, Csnk1a1, Asxl1, Prr11, Hpdl, Dlgap4, Ppp1ca, Wdr44, Ring1, Arpc4, Gpatch11, Gucy1a2, Zfp36l1, Sh2d6, Mtg2, Rwdd4a, Ing1,
Steap4, Farp2, Vps4a, Fgfr2, Gfm2, Rmi2, Klhl36, Etaa1, Incenp, Sirt1, Hsd17b8, Chst11, Cox11, Tdrd7, Cep170, Cgn, Atf6b, Pip5k1c, Mink1, Spice1, Mafg, Gli2, Hbegf, Cct4, Ccdc112,
Cers1, Ttc29, Cep170b, Katnbl1, Eps15l1, G430095P16Rik, Ifrd2, Zfp791, Hps4, Strap, 1810010H24Rik, Eaf1, Churc1, Esco2, Zbtb48, Rars1, Snapc2, Acvr1b, Pyroxd1, Ptgs2, Pitpnb, Ldlr, Dnajc8, Tomm6, Dipk1a,
Zmym6, Nipal1, Vpreb1a, Runx1t1, Polr2e, Mier2, Nectin3, Mvb12a, Rps7, Spout1, Invs, Twist1, Zfp948, Arcn1, Cpz, Otud4, Nomo1, Zfp959, Kdm1a, Usp44, Kif9, Tenm4, Cdc5l, Eif2a, Ube2m,
Plrg1, Sart1, Pde4d, Map3k10, Cers6, Cdc42ep4, Gpatch1, Oas2, Uhrf2, Tmem19, Slx4, U2af2, Tdrkh, Scaf1, Mybl2, Ntpcr, Abl1, Cactin, Tk1, Enah, Rgp1, Uchl1, Dab2, Tcf12, Fbxo31,
Smg7, Ddx49, Pycr3, Hk1, Mbd5, Cox6c, Dip2b, Pik3ca, Itpkc, Snrnp25, Mdk, Rnf145, Ebpl, A930002H24Rik, Tmeff2, Uggt1, Slc39a4, Mesd, Spmip8, Vamp1, Ddit3, Nop9, Fchsd2, Gins4, Nr2f1,
Fkbp15, Alyref, Idh3g, Loxl4, Psmd3, Yrdc, Slc6a16, Cpeb1, Sipa1l3, Ahnak, Bcl2l1, Sf3b3, Cep43, Irf9, Kcnj2, Lmna, Capn5, Carmil1, Atosb, Camk2g, Reep3, Eif4g2, Bap1, Eln, Imp4,
Hs2st1, Slc35b3, Vps45, Psmb4, Nfxl1, Nup133, Lyg1, Etv1, Kazald1, Popdc3, Fam162a, Zfp940, Tmem18, Lgals8, Mrpl16, Srrm3, Ppib, Lekr1, Marchf11, Ist1, Lrrc14, D8Ertd738e, Tspan6, Exoc3, Arih1,
Nck1, Rnf166, Thg1l, Capza1, Prkag1, Cdc45, Accs, Mrpl13, Map3k8, Mtcl3, Etf1, Gcdh, Eid2, Mms22l, Rprd1a, Fhip2b, Nedd4, Stk4, Dag1, Zfp446, Pgam1, Cage1, Ankrd54, Trim23, Ehbp1l1,
Bdp1, Zscan12, Nsrp1, Ctnnal1, Evc, Akt2, Edem1, Noc3l, Stau2, Klf11, Eef1g, Tfeb, Stn1, Layn, Eif4e, Izumo2, Tamalin, Slc19a1, Trip4, Fcgr2b, Zfp950, Rhbdl2, Polr2a, Taf5l, Zkscan8,
H2ac6, Ambra1, Chd9, Gpn2, Cry2, Phf20, Dip2a, Psmd11, Fbxo48, Deup1, Tbx18, Nudt6, Emid1, Siah1a, Efl1, Ncln, Tprg1l, Mtmr4, Rnf40, Cnpy4, Trmo, Tardbp, Wac, Kif1c, Abtb2,
Tspan14, Scp2, Lin9, Rab14, Tmem69, Trappc10, Mrgbp, Narf, Igfbp7, Thbs3, Zfp507, Nopchap1, Dlec1, Saal1, Mul1, Cfh, Lonrf1, Gpat3, Atad2b, Nt5c, Pick1, Mtus1, Stx7, Calhm2, Zdhhc5,
Scand1, Gstm2, Hnrnpa2b1, Rbpj, Tef, Ube2a, Ficd, Utp3, Meis1, Prelid3b, Cd59a, Nae1, Ferry3, Exoc7, Uspl1, Dtx4, Ndel1, Ube3c, Nynrin, Dcbld2, Cdc26, Smap1, Dclre1b, Rhod, Dcxr,
Sppl2b, St7l, Zbtb17, Vps50, Mtmr1, Nol12, Dtd2, Mapkapk5, Lrig2, Ube2j1, Adgrl2, Mad2l1bp, Bag6, Slc7a2, Zcchc9, Ints14, Letmd1, Rab11fip3, Creb3l2, Cdt1, Pakap, Alcam, Fam216a, Tor1aip1, Cotl1,
Zfp661, Tmem170, Asb13, Prokr1, Zc3h4, Tmed2, Fbxo27, Mlh3, Snx14, Lcmt1, Zfp54, Tspan4, Zfp560, Phf7, Depp1, Snrpa, Klhl10, Iba57, Haghl, Matn2, Vps18, Chtop, Tmem39a, Dnajb13, Med22,
Ddx42, Zscan29, Nes, Tram1, Snrnp70, Lrp10, Rtn1, Ccdc14, Tmcc3, Cklf, Ank3, Azin2, Hyal3, Rfesd, Rpl22l1, Galk2, Spo11, A830005F24Rik, Srsf3, Ppp1cb, Gsta2, Ptbp3, Cdc42bpa, Tob2, Ints6l,
Cxadr, Trit1, Arid5a, Trappc2l, Bbs9, Rnf141, Cd180, Scai, Taf7, Cox15, Kif16b, Samd8, Ube2f, Psme2, Inpp4a, Atp2c1, Isy1, Pcmt1, Asap3, Pdap1, Sash1, Usp25, Trim56, Zbtb2, Ap3m2,
Rnf187, Ankrd16, Dnttip2, Serf1, Ttn, Skic8, Tmbim6, Rrp7a, Ybey, Chi3l1, Mcfd2, Adamts3, Rbm18, Rwdd2b, Pros1, Mindy3, Gapvd1, Gfer, Mapk1ip1l, Snrpd3, Cfap44, Arrdc3, Zfp346, Adcy9, Ermp1,
Ndufaf4, Mdm4, Ndufa3, Spty2d1, Psmg4, Lsm6, Tnni3, Lss, Slc26a6, Maea, Bsg, Tiprl, Sec62, Atp6v1a, Pdcl, Blvrb, Zfp26, Lemd2, Eef1d, Gm43552, Cep72, Lhx6, Slc49a3, H3c2, Stk17b,
Rbm4, Spata31, Ralgps2, Tbc1d8b, Cln5, Hdhd2, Cmtm7, Dyrk4, Cldnd1, Shisa2, Tmem106c, Cep131, Sike1, Kif1b, Lztfl1, Chpt1, Gba2, Tbc1d32, Ada, Ccdc68, Tnrc6b, Ttll13, Suz12, Sh3kbp1, Uggt2,
Itga5, Ttc3, Mrps10, Rnls, Med12, Ube2n, Serhl, Cdk5rap3, Peg10, Zfp989, Pwwp3b, Hras, Cald1, Rnpep, Pfkfb3, Dnajb4, Macir, Pdia3, Nfyb, Plaat3, Adamts4, Lrwd1, Dynll2, Dhx16, Tcf25,
Prickle1, Gatc, Rfx4, Dtna, Foxr2, Tanc1, Ddx39a, Sap30bp, Nin, Ncmap, Baz2a, Mrpl37, Cwf19l2, Tmem9b, Casp8ap2, Mex3a, Ehd4, Med28, Obsl1, Hdac10, Fam20c, Dok2, Tmem220, Megf9, Ccdc18,
Atrn, Eci2, Nup188, Saraf, Phactr4, Pts, Tubb5, Eme1, Dis3, Mpdu1, Adh7, Mien1, Zfp600, Mob1b, Dph3, Ccdc87, Poll, Mthfs, Hapln4, Tasor2, Pml, 3300002I08Rik, Prdm1, Art3, Zfat,
Mpp7, Sox11, Scnm1, Stk35, Clec16a, C1galt1, Ptov1, Eif3l, Wbp4, Tmem243, Gm42791, Ercc3, Mfsd11, Kcnip4, Mfap1a, Rnf19b, Gm49486, Bmp2k, Large2, Guca2a, Wapl, Naa50, Stra6, Gmps, Isca1,
Akap13, B3gnt5, Ugdh, Acad12, Tubgcp4, Xkr6, Dusp10, Cav1, Trappc13, Brap, Fto, Fxyd4, Prss23, Sdccag8, Ints1, Mettl6, Neu3, Gm6871, Alox5ap, Lrrc51, Ankrd39, Alkbh1, Fbxw8, Itpripl1, Ppie,
Ppif, Anxa5, Gramd1c, Amdhd2, Ppcdc, Gamt, Ksr1, Cnnm3, Lrrc42, Hemk2, Macrod2, Dcaf15, Dll4, Plcb4, Il6st, Sec24c, Rnf115, Cnih4, Scn9a, Anp32b, Ipo13, Gdap2, Rsrc2, Gpbp1l1, Cbr4,
Ado, Ntaq1, Marcksl1, Cyhr1, Macrod1, Klhl9, Ppp1r9a, Exosc1, Tmco4, Arf3, Ift46, Aaas, Pds5b, Cacnb2, Me2, Pum3, Gale, Morn3, Rad1, Acaa1a, Gtf3c2, Shb, Zfp740, Ncapg2, Zfp512,
Cfap52, Lin7c, Nfs1, Nphp1, Ipo4, Uqcr11, Rbfa, Hsp90b1, Rps6ka3, Ckap2, Gemin5, Tmpo, Rabac1, Cltb, Rrp9, Jakmip1, Atr, Anapc7, Hspa13, Lmbr1, Serpinb6a, Pdpk1, Cox20, Cntrob, Gspt1,
Jak2, Cebpg, Cops7a, Eddm13, Anapc16, Nckap5l, Ccn2, Cenpt, Ppm1d, Hsd17b4, Gtf3c1, Cfap184, Llph, Prkar2a, Septin1, Fat4, Rsl24d1, Lrrcc1, Dnajb11, Mrgprg, Pias1, Psmd12, Rabep1, Ammecr1, Zfp655,
Oxct1, Timp4, Pemt, Enox2, Lrrk1, Ccng1, Scamp3, Abcb8, Kif15, Serpinb1c, Cdk5, Mims2, Vps28, Ube2d1, Rbl1, Tbc1d2, Uap1, Cul7, Rgl3, Cep192, Taf1c, Psmg1, Rpl5, Tamm41, Pcm1,
Nipbl, Unk, Sel1l, Ubtd1, Mnat1, Clba1, Aff1, Frmpd1, Dynlt2b, Ptms, Rprd1b, Ubac1, Taf10, Cep44, Pcbp3, Vldlr, Dph1, Rap1b, Rita1, Cd44, Sapcd1, Tmem102, Bax, Noc2l, Nfkbie,
Sp1, Katnip, Atad5, Gm10644, Vwa3b, Pde12, Kctd2, Usp14, Net1, Adss2, Spata31d1d, Pes1, Shc4, Mtmr14, Gucd1, Arpc1a, Cmtr1, Calhm5, Hspb6, Trmt10a, Apc2
